# regulation of vascular endothelial growth factor receptor signaling pathway

Organism: Xenopus tropicalis
Source: Gene Ontology annotations
Aspect: biological process
Evidence codes: IBA biological aspect of ancestor

Any process that modulates the frequency, rate or extent of vascular endothelial growth factor receptor signaling pathway activity.

Genes annotated directly (3):
- hif1an (hypoxia inducible factor 1 subunit alpha inhibitor): involved in, IBA
- nrp1 (neuropilin 1): involved in, IBA
- tmem204 (transmembrane protein 204): involved in, IBA

Further genes annotated to more specific terms (1):
mmrn1

Identifier: GO:0030947
Synonyms: regulation of vascular endothelial growth factor receptor signalling pathway; regulation of VEGF receptor signaling pathway; regulation of VEGF receptor signalling pathway
Parent terms: is a regulation of signal transduction; is a regulation of cellular response to growth factor stimulus
Regulates: regulates vascular endothelial growth factor receptor signaling pathway
Child terms with annotated genes: negative regulation of vascular endothelial growth factor receptor signaling pathway (1)
